Compound: MELEVODOPA
Species: Homo sapiens
Database: Probes & Drugs

Targets (13):
- MAPT (microtubule associated protein tau): biochemical pActivity 4.4
- CYP3A4 (cytochrome P450 family 3 subfamily A member 4): biochemical pActivity 4.7
- KDM4E (lysine demethylase 4E): biochemical pActivity 4.9
- ADRA2A (adrenoceptor alpha 2A): biochemical pActivity 4.69
- FFP: biochemical pActivity 4.25
- LMNA (lamin A/C): biochemical pActivity 5.1
- HSD17B10 (hydroxysteroid 17-beta dehydrogenase 10): biochemical pActivity 7.2
- FBXO3 (F-box protein 3): biochemical pActivity 5.2
- CHRM1 (cholinergic receptor muscarinic 1): biochemical pActivity 5.35; cellular pActivity 4.66
- KDM4C (lysine demethylase 4C): biochemical pActivity 4.94
- PMP22 (peripheral myelin protein 22): biochemical pActivity 4.22
- HIF1A (hypoxia inducible factor 1 subunit alpha): biochemical pActivity 4.8
- THPO (thrombopoietin): biochemical pActivity 4.8
